Organism: Mus musculus
Source: MSigDB 2026.2.Mm, Mammalian Phenotype Ontology

Members (115):
Acacb, Acss1, Actb, Adcy3, Adig, Agpat1, Agpat2, Agrp, Akt1, Akt2, Ankrd11, Apmap, Apoe, Arrdc3, Arv1, Atm, Bcat2, Bscl2, C3, Cacna1b, Cacna1c, Camkk2, Cav1, Cavin1, Cbl,
Ccdc3, Ccdc92, Cebpa, Cebpb, Cers6, Chrm3, Cideb, Cidec, Clic5, Cnr1, Crbn, Creb3, Crh, Crtc3, Dgat1, Dmbx1, Dok1, Dsg3, Eif4ebp1, Elovl6, Fabp5, Fbn1, Ffar3, Foxa3, Fto,
Gatm, Gcgr, Gnas, Gng3, Gt(ROSA)26Sor, Hap1, Htr2c, Ikbke, Inpp5k, Inppl1, Ins2, Itprid2, Kbtbd2, Khdrbs1, Lep, Lepr, Lgals12, Lipe, Lmna, Lpin1, Mapk8, Mapk8ip1, Mark2, Mchr1, Mfn2,
Mir22, Mpzl3, Mstn, Ncor2, Nmur2, Nos2, Or12d17, Or4m1, Pde10a, Pla2g1b, Plaat3, Plin1, Plin2, Pmch, Pnpla7, Pnrc2, Pparg, Prkaa2, Prkab1, Prkar2b, Prlr, Ptpn1, Ptpn11, Qrfp, Rapgef3,
Retnla, Rln3, Rps6ka3, Scn4a, Sertad2, Sik3, Slc27a5, Slurp1, Socs3, Tgfb1, Tlr2, Tnf, Tnks, Wfs1, Zbtb20

Gene set: MP_DECREASED_CIRCULATING_LEPTIN_LEVEL
less than the normal blood concentration of the peptide hormone secreted by white adipocytes and believed to regulate food intake and energy balance
Exact source: MP:0005668
